# nuclear membrane organization

Organism: Candida parapsilosis CDC317
Source: Gene Ontology annotations
Aspect: biological process
Evidence codes: IEA electronic annotation

A process that is carried out at the cellular level which results in the assembly, arrangement of constituent parts, or disassembly of the nuclear inner or outer membrane.

Genes annotated directly: acts upstream of or within, IEA (4):
- CPAR2_107070 (nucleoporin)
- CPAR2_600670 (uncharacterized protein)
- FEN12 (fatty acid elongase)
- SMP2 (phosphatidate phosphatase)

Further genes annotated to more specific terms (8):
ACC1, CPAR2_212980, CPAR2_702230, CPAR2_703140, FAS2, KAR5, SKP1, VPS4

Identifier: GO:0071763
Synonyms: nuclear membrane organisation
Parent terms: is a membrane organization; part of nuclear envelope organization
Child terms with annotated genes: nuclear membrane fusion (1); nuclear membrane reassembly (2); nuclear inner membrane organization (1); mitotic nuclear membrane organization (3); nuclear membrane biogenesis (5)
